Set: TCELL PIREP4X FESKE FIG6
Species: Homo sapiens
Database: SignatureDB (Staudt laboratory)

Genes (60):
ACTB, ACTG1, ADA, ATM, ATP2A3, BAD, BIRC5, CCR1, CCR5, CDC25B, CDK2, CDKN2C, CENPF, CISH, CORO1A, CYFIP2, EEIG1, FYB1, GLIPR2, GNAI2, HMGB2, HMMR, IL16, IL32, IL9R, ITGAL, ITGB7, KIF23, LCP1, LIMD2, LY6E, MCM2, MCM7, MXD3, NLRC3, PCNA, PLK1, PRKACA, PRKACB, PSMB9, RB1, RBL2, RCBTB2, RFC4, RGS9, RNF144A, RPA1, SIPA1, SMARCA2, ST6GAL1, TACC3, TOP2A, TOX, TSC22D3, TUBB, TXNIP, UBA7, UGP2, UNG, VNN2
